nuclear DNA replication
Xenopus tropicalis, Gene Ontology annotations

The DNA-dependent DNA replication that occurs in the nucleus of eukaryotic organisms as part of the cell cycle.

Identifier: GO:0033260
Synonyms: DNA replication involved in S phase; DNA replication involved in S-phase; nuclear cell cycle DNA replication
Parent terms: is a cell cycle DNA replication
Child terms with annotated genes: telomere maintenance via semi-conservative replication (1); DNA replication preinitiation complex assembly (2); nuclear cell cycle DNA replication initiation (4); DNA strand elongation involved in nuclear cell cycle DNA replication (1); mitotic DNA replication (10)
Aspect: biological process
Evidence codes: IBA biological aspect of ancestor

Genes annotated directly (1):
- donson (downstream neighbor of SON): involved in, IBA

Further genes annotated to more specific terms (12):
- cdc45 (cell division cycle 45)
- zmcm3 (Putative ortholog of dNA replication licensing factor MCM3)
- mcm2 (minichromosome maintenance complex component 2)
- dna2 (DNA replication helicase/nuclease 2)
- mcm4 (minichromosome maintenance complex component 4)
- cdt1 (chromatin licensing and DNA replication factor 1)
- pola1 (polymerase (DNA directed), alpha 1, catalytic subunit)
- mcm6 (minichromosome maintenance complex component 6)
- mcm6.2 (minichromosome maintenance complex component 6 gene 2)
- rad51 (RAD51 recombinase)
- gins1 (GINS complex subunit 1 (Psf1 homolog))
- lig1 (ligase I, DNA, ATP-dependent)
